phlorizin hydrolase activity
Mus musculus, Gene Ontology annotations

Catalysis of the reaction: phlorizin + H2O = beta-D-glucose + phloretin.

Identifier: GO:0140749
Parent terms: is a hydrolase activity, hydrolyzing O-glycosyl compounds
Aspect: molecular function
Evidence codes: IEA electronic annotation; ISO sequence orthology

Genes annotated directly (1):
- Lct (lactase): enables, ISO; IEA
